Factor: NUMA1 (nuclear mitotic apparatus protein 1)
Species: Homo sapiens
Database: ChIP-Atlas target genes
Method: ChIP-seq peaks within 5 kb of the transcription start site, averaged over public experiments; at most 1,000 genes are listed

Genes ranked by mean peak score (2):
MTRNR2L1, CDKN1B
